Gene list: PMC4896389 F4
Species: Homo sapiens
Database: Enrichr library PFOCR Pathways 2023
Study: PMC4896389
Set type: genes read from a pathway figure of a published paper
Resource: https://pfocr.wikipathways.org/

Genes (17):
TGFBR1 CD80 HGF CXCL10 TNC CXCL11 CD28 CTLA4 CXCL12 CXCR4 IL6 ASB1 CXCL16 IL2 PIGF CXCL9 CD86
